# positive regulation of interleukin-6-mediated signaling pathway

Organism: Canis lupus familiaris
Source: Gene Ontology annotations
Aspect: biological process
Evidence codes: IEA electronic annotation

Any process that increases the rate, frequency or extent of an interleukin-6-mediated signaling pathway.

Genes annotated directly (2):
- RIPK1 (receptor interacting serine/threonine kinase 1): involved in, IEA
- GFI1 (growth factor independent 1 transcriptional repressor): involved in, IEA

Identifier: GO:0070105
Synonyms: positive regulation of IL-6-mediated signaling pathway; positive regulation of interleukin-6-mediated signalling pathway
Parent terms: is a positive regulation of cytokine-mediated signaling pathway; is a regulation of interleukin-6-mediated signaling pathway
Regulates: positively regulates interleukin-6-mediated signaling pathway
